Gene list: Macrophage Bone Marrow Human
Species: Homo sapiens
Database: Enrichr library CellMarker 2024
Set type: marker genes of a cell type
Resource: http://bio-bigdata.hrbmu.edu.cn/CellMarker/

Genes (20):
CCL18, CD14, CD163, CD209, CD34, CD68, CD86, CSF3R, CXCL9, IFITM2, IL10, IRF5, ITGAM, MRAP, MRC1, MSR1, PPARG, SELENOP, SIGLEC1, TIMP1
